# The role of GTSE1 in G2/M progression after G2 checkpoint

Organism: Homo sapiens
Source: miEAA, miRPathDB Reactome mature

microRNAs (24):
hsa-miR-4295 hsa-miR-6778-5p hsa-miR-653-5p hsa-miR-186-5p hsa-miR-6716-5p hsa-miR-200c-5p hsa-miR-505-5p hsa-miR-3117-5p hsa-miR-208b-3p hsa-miR-100-5p hsa-miR-92a-3p hsa-miR-92a-1-5p hsa-miR-423-3p hsa-miR-488-3p hsa-miR-212-3p hsa-miR-615-3p hsa-miR-550a-3p hsa-miR-324-5p hsa-miR-208a-3p hsa-miR-1233-5p hsa-miR-4724-5p hsa-miR-331-3p hsa-miR-5003-5p hsa-miR-651-3p
